# RNA polymerase II, holoenzyme

Organism: Rattus norvegicus
Source: Gene Ontology annotations
Aspect: cellular component
Evidence codes: IEA electronic annotation

A nuclear DNA-directed RNA polymerase complex containing an RNA polymerase II core enzyme as well as additional proteins and transcription factor complexes, that are capable of promoter recognition and transcription initiation from an RNA polymerase II promoter in vivo. These additional components may include general transcription factor complexes TFIIA, TFIID, TFIIE, TFIIF, or TFIIH, as well as Mediator, SWI/SNF, GCN5, or SRBs and confer the ability to recognize promoters.

Genes annotated directly (1):
- Gtf2f2 (general transcription factor IIF subunit 2): part of, IEA

Further genes annotated to more specific terms (94):
- Ccnh (cyclin H)
- Cdc73 (cell division cycle 73)
- Cdk7 (cyclin-dependent kinase 7)
- Ctr9 (CTR9 component of Paf1/RNA polymerase II complex)
- ENSRNOG00000064241
- ENSRNOG00000068380
- Ercc2 (ERCC excision repair 2, TFIIH core complex helicase subunit)
- Ercc3 (ERCC excision repair 3, TFIIH core complex helicase subunit)
- Gtf2a1 (general transcription factor 2A subunit 1)
- Gtf2a1l (general transcription factor 2A subunit 1 like)
- Gtf2a2 (general transcription factor 2A subunit 2)
- Gtf2b (general transcription factor IIB)
- Gtf2e1 (general transcription factor IIE subunit 1)
- Gtf2e2 (general transcription factor IIE subunit 2)
- Gtf2f1 (general transcription factor IIF subunit 1)
- Gtf2h1 (general transcription factor IIH subunit 1)
- Gtf2h2 (general transcription factor IIH subunit 2)
- Gtf2h3 (general transcription factor IIH subunit 3)
- Gtf2h4 (general transcription factor 2H subunit 4)
- Gtf2h5 (general transcription factor IIH subunit 5)
- Kat2a (lysine acetyltransferase 2A)
- Leo1 (LEO1 component of Paf1/RNA polymerase II complex)
- LOC120098305 (DNA-directed RNA polymerases I, II, and III subunit RPABC3-like)
- LOC120103497 (general transcription factor IIH subunit 5-like)
- LOC134483117 (DNA-directed RNA polymerase II subunit GRINL1A-like)
- LOC134483124 (DNA-directed RNA polymerase II subunit GRINL1A-like)
- LOC134483125 (DNA-directed RNA polymerase II subunit GRINL1A-like)
- LOC134483147 (DNA-directed RNA polymerase II subunit GRINL1A-like)
- LOC134483148 (DNA-directed RNA polymerase II subunit GRINL1A-like)
- LOC134483149 (DNA-directed RNA polymerase II subunit GRINL1A-like)
- LOC134483161 (DNA-directed RNA polymerase II subunit GRINL1A-like)
- LOC134483171 (DNA-directed RNA polymerase II subunit GRINL1A-like)
- LOC134483182 (DNA-directed RNA polymerase II subunit GRINL1A-like)
- LOC134483184 (DNA-directed RNA polymerase II subunit GRINL1A-like)
- LOC134483213 (DNA-directed RNA polymerase II subunit GRINL1A-like)
- LOC134483217 (DNA-directed RNA polymerase II subunit GRINL1A-like)
- LOC134483230 (DNA-directed RNA polymerase II subunit GRINL1A-like)
- LOC134483254 (DNA-directed RNA polymerase II subunit GRINL1A-like)
- LOC134483256 (DNA-directed RNA polymerase II subunit GRINL1A-like)
- LOC134483257 (DNA-directed RNA polymerase II subunit GRINL1A-like)
- LOC134483481 (DNA-directed RNA polymerase II subunit GRINL1A-like)
- LOC134483489 (DNA-directed RNA polymerase II subunit GRINL1A-like)
- LOC134483490 (DNA-directed RNA polymerase II subunit GRINL1A-like)
- LOC134483577 (DNA-directed RNA polymerase II subunit GRINL1A-like)
- LOC134483586 (DNA-directed RNA polymerase II subunit GRINL1A-like)
- LOC134483598 (DNA-directed RNA polymerase II subunit GRINL1A-like)
- LOC134483601 (DNA-directed RNA polymerase II subunit GRINL1A-like)
- Mnat1 (MNAT1 component of CDK activating kinase)
- Myzap (myocardial zonula adherens protein)
- Paf1 (PAF1 component of Paf1/RNA polymerase II complex)
- Pex2 (peroxisomal biogenesis factor 2)
- Polr2a (RNA polymerase II subunit A)
- Polr2b (RNA polymerase II subunit B)
- Polr2c (RNA polymerase II subunit C)
- Polr2d (RNA polymerase II subunit D)
- Polr2e (RNA polymerase II, I and III subunit E)
- Polr2f (RNA polymerase II, I and III subunit F)
- Polr2g (RNA polymerase II subunit G)
- Polr2h (RNA polymerase II, I and III subunit H)
- Polr2i (RNA polymerase II subunit I)
- Polr2j (RNA polymerase II subunit J)
- Polr2k (RNA polymerase II, I and III subunit K)
- Polr2l (RNA polymerase II, I and III subunit L)
- Polr2m (RNA polymerase II subunit M)
- Polr2sl1 (RNA polymerase II, I and III subunit like 1)
- Rtf1 (Rtf1, Paf1/RNA polymerase II complex component, homolog (S. cerevisiae))
- Skic8 (SKI8 subunit of superkiller complex)
- Slc25a2 (solute carrier family 25 member 2)
- Supt3h (SPT3 homolog, SAGA and STAGA complex component)
- Tada3 (transcriptional adaptor 3)
- Taf1 (TATA-box binding protein associated factor 1)
- Taf10 (TATA-box binding protein associated factor 10)
- Taf11 (TATA-box binding protein associated factor 11)
- Taf11l1 (TATA-box binding protein associated factor 11 like 1)
- Taf12 (TATA-box binding protein associated factor 12)
- Taf13 (TATA-box binding protein associated factor 13)
- Taf2 (TATA-box binding protein associated factor 2)
- Taf3 (TATA-box binding protein associated factor 3)
- Taf4 (TATA-box binding protein associated factor 4)
- Taf4b (TATA-box binding protein associated factor 4b)
- Taf5 (TATA-box binding protein associated factor 5)
- Taf5l1 (TATA-box binding protein associated factor 5 like 1)
- Taf6 (TATA-box binding protein associated factor 6)
- Taf6l (TATA-box binding protein associated factor 6 like)
- Taf7 (TATA-box binding protein associated factor 7)
- Taf7l (TATA-box binding protein associated factor 7-like)
- Taf8 (TATA-box binding protein associated factor 8)
- Taf8l1 (TATA-box binding protein associated factor 8 like 1)
- Taf9 (TATA-box binding protein associated factor 9)
- Taf9b (TATA-box binding protein associated factor 9b)
- Tbp (TATA box binding protein)
- Tbpl1 (TATA-box binding protein like 1)
- Tcea1 (transcription elongation factor A1)
- Trrap (transformation/transcription domain-associated protein)

Identifier: GO:0016591
Synonyms: DNA-directed RNA polymerase II, holoenzyme
Parent terms: is a nuclear DNA-directed RNA polymerase complex
Child terms with annotated genes: RNA polymerase II, core complex (39); transcription factor TFIID complex (35); transcription factor TFIIA complex (6); transcription factor TFIIE complex (2); transcription factor TFIIF complex (2); transcription factor TFIIH holo complex (12); Cdc73/Paf1 complex (7); transcription factor TFTC complex (15)
